Gene set: Brain stem
Species: Mus musculus
Database: Enrichr library Allen Brain Atlas
Set type: genes expressed above or below the brain average in a brain structure
Resource: http://www.brain-map.org/

Up-regulated or higher (301):
Abhd12b, Actbl2, Actn2, Adamts19, Adamts1, Adra2b, Agpat3, Agrp, AIM1, Akr1b10, Aldh1a1, Alppl2, Angpt4, Ano2, Anxa4, Apln, Apoh, Aqp2, Ar, Arhgef40, Atpsckmt, Avil, Awat2, Axin2, Baz2b,
Bnc2, Bpifc, C12ORF65, C14ORF93, C2ORF40, Ca13, Cabyr, Cachd1, Calcb, Casp2, Casp8, Casp8ap2, Cast, Ccl1, Ccnb2, Cd83, Cdh23, Cdhr4, Cftr, Chrnb3, Cib1, Clec11a, Clgn, Clvs2, Cnot6,
Cpa1, Crabp1, Crebzf, CSHL1, Ctrc, Cubn, Cxcl5, Cyp2r1, Ddah1, Ddc, Dhtkd1, Dnaaf19, Dnajc5b, Dock11, Dppa4, Dpy19l2, Dsg3, Dsg4, Dtd1, Dydc1, E2f2, Elmod2, Eml3, Emx1, En1,
Enkur, Entrep1, Epha1, Eps8l1, Ero1b, Esyt1, Etfa, Evpl, Exd1, F2r, Fam161a, Fam169a, Fam170a, Fcrl1, Fermt3, Fezf1, Fgf16, Fgfr4, Fhdc1, Fign, Foxl1, Frmpd2, Frs3, Gabrq, Gadd45b,
Gata3, Gbx2, Gch1, Rgs16, Ghrh, Ghrhr, Gjc1, Gjd4, Glipr2, Glra1, Glra4, Gp2, Gpha2, Gpr151, Gpx3, Gpx7, Grb7, Grid2ip, Gss, Gsta3, Gtf3a, H3c8, Hand1, Heatr6, Hmgcll1,
Hoxb8, Hoxd10, Ifna4, Ifnb1, Igsf10, Il4, Il4ra, Il9r, Ildr1, Insl6, Iqck, Irag1, Irx2, Itpr3, Kcnj13, Kcnj14, Kcnk18, Kcnq4, Kif15, Kitl, Klhl1, Klhl15, Krt16, Krt18, Lamp2,
Nrl, Lct, Lctl, Lef1, Lhx5, Lipc, Lrit1, Lrrc36, Lrrc3b, Lrrc3c, Lrtm2, Ly75, Maob, Mapk15, Mef2a, Mpl, Mpo, Mpzl2, Mrap2, Pip, Myl12b, Myom3, Ndufa1, Nek3, Nfe2l2,
Nid2, Ninl, Nkain3, Npr1, Nr2f6, Nr5a1, Ntn1, Ntng1, Nup37, Nupr1, Ocm, Odad4, Ogg1, Oplah, Opn1sw, Oprd1, Oprm1, Or10j5, Or13a1, Or2t6, Or4q3, Or6n1, Or6s1, Otx2, Oxt,
P2ry14, Pcdhb2, Pcdhb3, Pcdhga2, Pdcl2, Pdlim2, Pfkfb1, Pilrb1, Pla2g4a, Plcxd3, Plekhg1, Pmch, Pou4f1, Pou4f3, Prkcd, Prkg2, Prr5, Pstpip1, Ptger2, Ptger4, Ptpn18, Ptpn7, Rab37, Ramp3, Rarres1,
Rasl11a, Rbm4b, Rbm6, Rbmx2, Rfx6, Rassf4, Rxrg, S1pr3, Sack1e, Samd11, Samd5, Scaper, Sectm1b, Sell, Septin1, Sgpp2, Sh3d19, Shc1, Siah3, Slc10a4, Slc17a2, Slc17a6, Slc17a8, Slc18a2, Slc22a16,
Slc29a1, Slc47a1, Slc5a12, Slc6a16, Slc6a3, Slc6a4, SLCO1B3, Slitrk6, Snx29, Socs6, Sostdc1, Sox9, Spc24, Spsb2, Sptlc3, Stk32a, Surf6, Sv2c, Sycp3, Syt9, Sytl4, Tafa4, TAS2R41, Tbc1d25, Tcf7l2,
Tekt5, Tff3, Th, Tiprl, Tln2, Tmem17, Tmem190, Tmem41a, Tnfrsf1a, Tnnt1, Tpd52l1, TPD52L3, Tph2, Trpv4, Ttf2, Txndc8, Tyrp1, Ufsp2, Vangl1, Wbp2nl, Wee2, Xpnpep2, Zcwpw1, Zdhhc22, Zfp467,
ZNF384

Down-regulated or lower (300):
4933427D14Rik, Abi2, Abl1, Actl6b, Actn1, Actr3, Adam10, Agap2, Akirin1, Akt2, Alkbh8, Ankra2, Arhgap26, Arhgap32, Arhgap33, Arhgef7, Arl4a, Arsb, Arx, Atf6, Atl2, Atp1a1, Atxn7l1, Aven, B4galt6,
Bcat2, Birc2, Blnk, Bmp3, Btaf1, C10ORF35, C19ORF43, Cacnb1, Camkk2, Casp3, Ccdc59, Ccnd1, Ccnk, Cd68, Cdo1, Cebpa, Cenpb, Cetn2, Chac1, Chrm1, Chrm4, Chsy3, Cic, Ciz1, Clspn,
Clu, Cnbp, Cnot1, Cnot4, Cnot7, Col6a1, Cpped1, Cpt1c, Cr1l, Crk, Cry2, Cryzl1, Csf1r, Csf3r, Csrnp2, Ctxn1, Cul4b, Cyb561d1, Ahrr, Dab1, Dab2ip, Ddost, Ddx6, Dgkb, Dgkd,
Dhrs1, Dhrs3, Dlg1, Dlg2, Drp2, Dusp3, E2f3, E2f4, E2f5, Ece1, Efna1, Egr2, Eif2ak3, Eml5, Entpd1, Epn2, Ess2, Exoc7, Extl1, Fam131a, Fbxl16, Fbxl5, Fbxl6, FCGR1A, Fem1a,
Fgf14, Fxn, Gdf1, Gfm2, Gmeb1, Gmip, Gnai1, Golga7b, Gorasp1, Gpr146, Grik3, Grik5, Gtf2h3, Gtf2h4, H2ac25, Hdac2, Hddc3, Hexb, Hic1, Hip1, Hmgcr, Hnrnpf, Il22ra1, Ilf2, Ints7,
Ipo13, Ivns1abp, Jph4, Katnal2, Kcnq5, KIAA0247, Kin, Klf5, Lamc1, Larp1, Lgals12, Lhx9, Lins1, Lpcat3, Lrriq1, Maco1, Macrod2, Malt1, Man1a, Man2b1, Map2k1, Map3k10, Mcph1, Med10, Mef2d,
Mical2, Midn, Mindy4, Mmp16, Mpp2, Mras, Mrpl27, Mms19, Mtpn, Mxd4, Myl4, Myo9b, Naa16, Nagk, Napa, Ncoa2, Ndufs1, Neto1, Neurl1a, Nfe2, Nfia, Nfix, Nlk, Nme3, Noc2l,
Nqo1, Nr4a1, Numbl, Otulinl, Papola, Pcdhga1, Pcdhga12, Pdia3, Phactr1, Phc2, Phf13, Phyhip, Pik3r1, Pik3r5, Pim1, Pitpnm2, Pknox2, Ccn3, Plxna2, Pnrc2, Poc1a, Polr1d, Polr3c, Polr3h, Pou5f2,
Ppid, Ppp1ca, Ppp1r10, Ppp1r12a, Ppp1r15b, Ppp1r17, Ppp6c, Ppp6r1, Prkx, Ptn, Pxdn, Qsox2, R3hdm1, Rab11fip2, Rapgefl1, Rasgef1a, Rbm14, Rbm19, Rbm26, Rcan1, Rcvrn, Rmnd1, Rnaseh2c, Rock1, Rpn2,
Rps6ka5, Ryr1, S1pr1, Samd4b, Samd8, Satb1, Sbno1, Schip1, Sec14l2, Sec16a, Selplg, Septin8, Setd2, Sf3a1, Sik2, Sipa1l1, Sirpa, Slc25a14, Slc35a4, Slc35b3, Slc35f5, Slc4a10, Slf2, Smpd1, Son,
Sorbs2, Sox4, Sox8, Sp4, Sphk2, Spry2, Srsf7, Ssh2, Stom, Stxbp5l, Syngap1, Synpo, Tbl1x, Tbpl1, Tcf4, Tent2, Tet1, Thra, Tmem100, Tmem11, Tmem39b, Tmem64, Tomm70a, Top2b, Tpm3,
Trpc4, Txlnb, Tyro3, Uggt2, Ulk3, Usp10, Usp21, Usp3, Wasf1, Wdr12, Wdr13, Ykt6, Ypel2, Yy1, Zbtb46, Zc3h14, Zcchc8, Zer1, Zfp148, Zfp366, Zfp36l1, Zfp637, Zfp697, Zfp830, ZNF292
